Organism: Homo sapiens
Source: KEA3, PhosphoNetworks.rawKSI library
Content: substrates found on protein microarrays (PhosphoNetworks)

Substrates (27):
- ACTL6B (actin like 6B)
- C6orf141 (chromosome 6 open reading frame 141)
- CDC25A (cell division cycle 25A)
- CSRP3 (cysteine and glycine rich protein 3)
- CYB5B (cytochrome b5 type B)
- DNASE1L3 (deoxyribonuclease 1L3)
- ECHS1 (enoyl-CoA hydratase, short chain 1)
- EIF4ENIF1 (eukaryotic translation initiation factor 4E nuclear import factor 1)
- EXOSC7 (exosome component 7)
- FGR (FGR proto-oncogene, Src family tyrosine kinase)
- GPATCH2 (G-patch domain containing 2)
- HLCS (holocarboxylase synthetase)
- MYRF (myelin regulatory factor)
- NDUFB4 (NADH:ubiquinone oxidoreductase subunit B4)
- NEK3 (NIMA related kinase 3)
- NEUROD1 (neuronal differentiation 1)
- PGM1 (phosphoglucomutase 1)
- PPP2R5D (protein phosphatase 2 regulatory subunit B'delta)
- PREB (prolactin regulatory element binding)
- RBM17 (RNA binding motif protein 17)
- RPS6KA2 (ribosomal protein S6 kinase A2)
- TBC1D10B (TBC1 domain family member 10B)
- TFDP1 (transcription factor Dp-1)
- TOX (thymocyte selection associated high mobility group box)
- TRIP13 (thyroid hormone receptor interactor 13)
- WDR45B (WD repeat domain 45B)
- ZNF398 (zinc finger protein 398)

Kinase: TSSK2 (testis specific serine kinase 2)
